Roseobacter sp. GAI101: curated Gene Ontology annotations
Source: UniProt-GOA
Evidence codes: EXP inferred from experiment

(S)-2-hydroxy-acid oxidase activity (molecular function, GO:0003973)
- RGAI101_4115 (L-lactate oxidase): enables, EXP PMID:34555022

L-lactate oxidase activity (molecular function, GO:0120572)
- RGAI101_4115: enables, EXP PMID:34555022
